Organism: Homo sapiens
Source: Enrichr library lncHUB lncRNA Co-Expression
Set type: genes whose expression correlates most with the named gene across public RNA-seq samples
Resource: https://amp.pharm.mssm.edu/lnchub/

Genes (100):
ABCF2, ADAM19, ADAMTS14, ANLN, APCDD1L, ARHGAP22, ARL6IP6, ASAP1, BEND6, C8orf33, CALU, CDKN3, CENPQ, CKAP2L, CLIP2, CNIH3, COL5A3, COL6A1, COL6A2, COL6A3, CORO1C, CTHRC1, DCLRE1B, DOCK7, DPYSL3,
E2F7, EMC8, EPB41L2, EPHB2, FAM180A, FERMT1, FGF5, FJX1, FKBP14, FOSL1, FOXD1, FRMD5, FSCN1, FYN, GAL3ST4, GNA12, GPR153, GPSM2, HAS2, HS3ST3A1, KIAA1549L, LCTL, LGALS1, LLGL1, LMNB2,
LOXL2, LRP12, LRRC17, LTBP1, MAD2L1, MAP4K4, MAPRE1, MARCKS, MMP14, MMP16, MRTO4, MSANTD3, NTSR1, OTUD6B, PBK, PHC2, PHF19, PHLDA1, PIMREG, PLAUR, POLR3D, PPP1R8, PRMT3, PRRX1, PRTFDC1,
PSRC1, RALA, SACS, SCRG1, SEMA3A, SEMA7A, SEPTIN7, SERPINB7, SLC16A1, SLC25A32, SLC35E4, SNAI2, SNX32, SNX7, SPANXN1, SPDL1, SPHK1, SRPX, TMEM158, TPST1, TUBA1A, TUBA1B, UBE2E1, UBXN2A, YKT6

Set: HAS2-AS1
